HMX3 (H6 family homeobox 3)
Homo sapiens, ChEA3 tissue library, cervix

Content: genes co-expressed with the factor in samples of this tissue

Co-expressed genes (300):
KCNH1, CRLF1, EN1, CCDC185, ADRA2A, C5orf46, CHST8, HMX2, TMEM59L, KIR3DP1, ACKR3, TBX15, CCND3, SLCO1B1, LHX9, GU182355.5, CT47A1, RTL3, PROC, FLNA, ARMCX2, RP11-126O22.2, HTRA3, OR51G2, NKX3-2,
APCS, CT47B1, TARS2P1, MEIS3P1, TRIM16L, CTD-2014N11.3, ADAM20P2, OR2AM1P, FAM133A, GU182360.3, COL4A4, GPC1, HS6ST3, ESPNL, HTR2C, COL5A1, AC114783.1, RP11-358N4.6, RP11-31H15.2, RP11-686D22.10, RP11-434D2.10, PITX2, RP11-599B13.6, MARK2P13, RP1-85D24.3,
RP11-126O22.3, EPHX1, RP11-126O22.6, RPL12P30, NKAIN3, RP1-290F12.3, ZNF469, RP11-126O22.9, RP11-432M8.11, GKN3P, TMEM114, GRM8, CDK5P1, C6, WNT5A, PAPPA2, NGF, NOTCH2P1, RP11-314N2.2, ZAR1, MFAP2, TNFRSF11B, RP11-25P11.2, CTBP2P6, UMOD,
LRRC24, OR7C1, TUSC1, COL4A3, CRYBB1, DPPA5, CARTPT, TAS1R2, EDIL3, SSTR1, CSN1S1, UNC93B8, RP11-666O2.4, SULT1C3, TSSK5P, RP11-411B10.4, NPAS4, ZNF503, HSPA8P4, OBP2B, GGT4P, FOXQ1, LDOC1, FEM1AP3, AC087499.7,
RP11-93M12.1, CDX2, RP11-370I10.4, SPINK6, MEGF9, CDKN2C, TRIM16, AC087350.1, CES5A, DPY19L2P4, IRAK1, IGFL1P1, RP11-746P2.5, FRAS1, AKR1C2, RP11-341D18.5, LACRT, PANX2, FAM13C, KIR2DL4, TSPAN3, SOHLH1, SLC10A4, PTX4, CH17-8C20.4,
FGF2, ASPH, DLX5, ITGA11, CNR1, RPL23AP45, ADAD1, AC124312.1, TUB, GLIS1, ACTN4, NQO1, MZT2B, SCT, RP11-144O23.8, ECE1, AKR1C4, COL3A1, PCDHAC2, RP1-191J18.65, PGRMC2, SNX12, BX842568.2, SHISA3, ACTC1,
NELL2, RP11-344A7.1, TKT, STAC2, PRAMEF22, BHLHA15, TCP11X1, SLC35D3, TNFRSF19, RP11-1267H10.2, TGFB1I1, SMR3B, FBXO32, ALDH3A1, GGTLC5P, ADAMTS8, NPHS2, TMEM74, ABCC1, CHLSN, OR7E11P, NXPH2, YAP1P1, PABPC4L, CELSR3,
PAX4, SCX, PLAGL1, POU3F2, SCARA3, CRYAA, C1GALT1P3, STAC, GABRG2, MTATP6P21, MAP7D2, IGSF10, KIF26A, C3orf36, ENDOG, MAGEA11, ACLY, OR1P1, ASCL4, MARCHF11, LSS, AC137675.1, BCRP9, CTD-2613O8.1, FABP9,
HSPA8P17, KRTAP26-1, LCE4A, NDUFS5P6, OR51A9P, RP11-432M8.3, RP11-983C2.1, RP3-431C21.1, SLC9A2, KLHL1, LRP11, HCFC2P1, KIR3DL3, ROBO2, WNT7B, KRT80, HNRNPUL2-BSCL2, SEL1L3, EHD2, LYPLA2P3, TADA3, RP5-925F19.1, PRR9, RP11-712C7.2, ZNF428,
OR4F6, FN3KRP, EIF4A3P1, RETREG2, AKR1C3, CASR, OPN1LW, MTCO2P20, RP11-164A6.1, LBH, CYCSP41, MMP17, FAM43B, RP11-125O5.2, DCLK2, RP1-85D24.1, GALNT10, B4GALT1, SMOC1, MEPE, RP11-355B11.1, NAPA, PHB1P13, RP11-545J16.1, GOLPH3,
IKBKGP1, CCDC34, ATXN10, JPH2, NHERF2, PTMS, LDHAL6DP, RP11-874G11.1, RP11-136I14.3, GCLM, ICMT, WFDC1, NELFB, HCN2, RP11-136H13.2, HS6ST2, ATAD3A, BMPR1AP2, TPTE, CTC-295J13.3, OTOP1, AC008746.9, LAMA4, ZNF703, P3H3,
CUEDC1, DND1, CRYGB, FRG2FP, BMPER, CDH2, KRT127P, OR51H2P, TIMP4, SQSTM1, OR10H2, NPR3, BX842568.4, KCNK1, COL2A1, FSTL1, PMVK, RP4-799G3.2, TMEM97, COL4A2, OR51A6P, XXBAC-BPG118E17.10, INSM1, GGT2P, NACC2
